protein K6-linked ubiquitination
Homo sapiens, Gene Ontology annotations

A protein ubiquitination process in which a polymer of ubiquitin, formed by linkages between lysine residues at position 6 of the ubiquitin monomers, is added to a protein. K6-linked ubiquitination is involved in DNA repair.

Identifier: GO:0085020
Synonyms: protein K6-linked polyubiquitination
Parent terms: is a protein polyubiquitination
Aspect: biological process
Evidence codes: IDA direct assay; ISS sequence or structural similarity; TAS traceable author statement

Genes annotated directly (16):
- BARD1 (BRCA1 associated RING domain 1): involved in, IDA PMID:12890688; IDA PMID:20351172
- BRCA1 (BRCA1 DNA repair associated): involved in, IDA PMID:12890688; IDA PMID:20351172
- PRKN (parkin RBR E3 ubiquitin protein ligase): involved in, TAS PMID:23626584; IDA PMID:25621951
- RNF14 (ring finger protein 14): involved in, IDA (part of ubiquitin-dependent protein catabolic process; part of rescue of stalled cytosolic ribosome) PMID:27863242; IDA PMID:37951215; IDA PMID:37951216
- RNF144A (ring finger protein 144A): involved in, IDA (part of pattern recognition receptor signaling pathway) PMID:37955227
- RNF25 (ring finger protein 25): involved in, IDA (part of ubiquitin-dependent protein catabolic process; part of rescue of stalled cytosolic ribosome) PMID:27863242
- RNF4 (ring finger protein 4): involved in, ISS
- RNF6 (ring finger protein 6): involved in, IDA PMID:19345326
- RNF8 (ring finger protein 8): involved in, IDA PMID:23115235
- TRIM21 (tripartite motif containing 21): involved in, IDA (part of pyroptotic inflammatory response) PMID:36426955
- UBE2D3 (ubiquitin conjugating enzyme E2 D3): involved in, IDA PMID:36528027
- UBE2D4 (ubiquitin conjugating enzyme E2 D4): involved in, IDA PMID:20061386
- UBE2J2 (ubiquitin conjugating enzyme E2 J2): involved in, IDA PMID:36528027
- UBE2S (ubiquitin conjugating enzyme E2 S): involved in, IDA PMID:20061386
- UBE2T (ubiquitin conjugating enzyme E2 T): involved in, IDA PMID:20061386
- WDR24 (WD repeat domain 24): involved in, IDA PMID:36528027
